# Pro, Eye

Organism: Drosophila melanogaster
Source: singleCellBase
Tissue: Eye

Markers, PMID 32431014 (10):
- CG11905 (uncharacterized protein)
- CG31997 (uncharacterized protein)
- CG4914 (uncharacterized protein)
- CG5835 (uncharacterized protein)
- dac (dachshund)
- ev
- Lcp65Af (Lcp65Af)
- Optix (optix)
- pncr002-3B
- tov (tiny ovaries)

Papers: Identification of genomic enhancers through spatial integration of single-cell transcriptomics and epigenomics
